Set: HMT1
Organism: Saccharomyces cerevisiae
Source: YeastEnrichr library PPI Hubs BioGRID 2018
Set type: interaction partners of the named gene

Genes (182):
UBP15, CSF1, FRS2, PPA2, BUL2, ROM2, YHR131C, CDC60, YHR214C-C, NRP1, CHS2, HMO1, TRP3, SWI6, RTG1, HHF1, SNG1, NVJ2, SEC7, CHS1, UBA2, RNA14, DHH1, SPR28, ENO1,
UTP14, IQG1, XRS2, AIR1, DIA4, HMI1, RRP1, SNF2, DBP9, SEC26, TIF4632, CDC39, RPS2, PEP1, PIP2, BDP1, DOS2, ERC1, UBP13, FGF2, RTT102, HHT2, HHT1, SIP1, LAM1,
PUF3, RPO21, MRP10, MDS3, PKH3, YJU3, RPA43, ARP6, RNH70, ESF1, SNP1, RPN1, NPL3, IRA2, RAS2, RPL14B, RBH2, NKP2, MVP1, NPP2, MRPS35, PCA1, MDY2, RAD5, MSH4,
LIP5, ADE2, VIP1, PNG1, LSM8, CVM2, MCO10, NSR1, MDH1, RAD52, HTS1, COS111, NUG1, HCR1, SHP1, PIB2, BRE5, UTP4, BFR1, HRB1, AFG2, HEM14, RPN11, HXT7, PSD2,
RPC82, DON1, HHF2, PRP2, DUN1, SSB2, FDO1, HMT1, PRP43, ISN1, RRP43, VPS13, HRP1, PPH22, VTS1, NEM1, SND1, GCD10, PUF2, SUM1, SIR2, VPS74, PGI1, PKH2, CCR4,
LEU1, TOM70, HOF1, TRA1, HTB1, MPP10, LAP2, TBF1, NAB2, SBP1, GAR1, DOC1, BRR1, PMA2, AKL1, MRD1, TOF1, BNI1, SAC6, CDC36, BIO4, SET1, MPT5, RPA12, GLE1,
RRP45, SPP381, FMP27, CAJ1, PRB1, DBF2, ADE1, EBS1, HBT1, NOP1, UBX4, RPL4A, YLR225C, STB2, MLH1, RGC1, YFL040W, NUP100, RTN1, ORC1, SCD6, HTB2, ALA1, SET3, PYP1,
MTR4, SRO9, CDC34, ARX1, POP2, SSD1, IRA1
